Organism: Candida dubliniensis CD36
Source: Gene Ontology annotations
Aspect: biological process
Evidence codes: IEA electronic annotation

Genes annotated directly (1):
- YCS4 (condensin subunit): acts upstream of or within, IEA

Further genes annotated to more specific terms (3):
- CD36_27820 (E1 ubiquitin-activating protein)
- HTA1 (Hta1p)
- TOP2 (DNA topoisomerase 2)

GO term: chromosome condensation
The progressive compaction of dispersed interphase chromatin into threadlike chromosomes prior to mitotic or meiotic nuclear division, or during apoptosis, in eukaryotic cells.
Identifier: GO:0030261
Synonyms: eukaryotic chromosome condensation; nuclear chromosome condensation
Parent terms: is a chromosome organization
Child terms with annotated genes: mitotic chromosome condensation (3)
